microRNA set: Highly expressed in Renal proximal tubule epithelial cell
Species: Homo sapiens
Database: miEAA, Cellular miRNAome Highly expressed mature

microRNAs (11):
hsa-let-7a-5p, hsa-let-7f-5p, hsa-miR-100-5p, hsa-miR-10a-5p, hsa-miR-10b-5p, hsa-miR-191-5p, hsa-miR-21-5p, hsa-miR-22-3p, hsa-miR-30a-5p, hsa-miR-92a-3p, hsa-miR-99b-5p
